Irf8 (interferon regulatory factor 8)
Mus musculus, RegNetwork

Targets (48):
- Cd44 (CD44 antigen)
- H2-Q4 (histocompatibility 2, Q region locus 4)
- Vcam1 (vascular cell adhesion molecule 1)
- Dab2 (disabled 2, mitogen-responsive phosphoprotein)
- Il12b (interleukin 12b)
- H2-Q1 (histocompatibility 2, Q region locus 1)
- Ube2i (ubiquitin-conjugating enzyme E2I)
- Irf7 (interferon regulatory factor 7)
- Gbp2b (guanylate binding protein 2b)
- Oas1e (2'-5' oligoadenylate synthetase 1E)
- Stat1 (signal transducer and activator of transcription 1)
- Zbtb17 (zinc finger and BTB domain containing 17)
- H2-M11 (histocompatibility 2, M region locus 11)
- Aicda (activation-induced cytidine deaminase)
- H2-M1 (histocompatibility 2, M region locus 1)
- Fcgr1 (Fc receptor, IgG, high affinity I)
- Irf1 (interferon regulatory factor 1)
- Irf9 (interferon regulatory factor 9)
- Nf1 (neurofibromin 1)
- Pml (promyelocytic leukemia)
- Ifng (interferon gamma)
- Irf2 (interferon regulatory factor 2)
- Ubc (ubiquitin C)
- Irf4 (interferon regulatory factor 4)
- Oasl1 (2'-5' oligoadenylate synthetase-like 1)
- Oas3 (2'-5' oligoadenylate synthetase 3)
- Irf6 (interferon regulatory factor 6)
- H2-M10.5 (histocompatibility 2, M region locus 10.5)
- Oas1h (2'-5' oligoadenylate synthetase 1H)
- Irf5 (interferon regulatory factor 5)
- Ly86 (lymphocyte antigen 86)
- H2-M9 (histocompatibility 2, M region locus 9)
- Oas1f (2'-5' oligoadenylate synthetase 1F)
- Icam1 (intercellular adhesion molecule 1)
- Mt2 (metallothionein 2)
- Ccl5 (C-C motif chemokine ligand 5)
- 2410137M14Rik (RIKEN cDNA 2410137M14 gene)
- H2-K1 (histocompatibility 2, K1, K region)
- H2-M10.1 (histocompatibility 2, M region locus 10.1)
- Traf6 (TNF receptor-associated factor 6)
- H2-Aa (histocompatibility 2, class II antigen A, alpha)
- H2-M10.3 (histocompatibility 2, M region locus 10.3)
- H2-M3 (histocompatibility 2, M region locus 3)
- Oas1d (2'-5' oligoadenylate synthetase 1D)
- Sumo1 (small ubiquitin-like modifier 1)
- B2m (beta-2 microglobulin)
- Il12a (interleukin 12a)
- H2-M10.6 (histocompatibility 2, M region locus 10.6)
